GO term: U6 snRNA binding
Species: Schizosaccharomyces pombe
Database: Gene Ontology annotations
Description: Binding to a U6 small nuclear RNA (U6 snRNA).
Identifier: GO:0017070
Parent terms: is a snRNA binding
Aspect: molecular function
Evidence codes: IBA biological aspect of ancestor; IEA electronic annotation; ISS sequence or structural similarity

Genes annotated directly (5):
- cwf2 (active spliceosome conformation promoter Cwf2): enables, ISS; IBA
- cwf5 (Prp19 complex subunit, RNA-binding Cwf5): enables, IBA
- lsm4 (U6 snRNP-associated protein Lsm4): enables, IBA
- rna4 (Prp4 family U4/U5/U6 small nuclear ribonucleoprotein complex subunit): enables, IBA
- spp42 (U5 snRNP complex subunit Spp42): enables, IEA
